lissencephaly 1
Xenopus tropicalis, Alliance of Genome Resources disease annotations

A lissencephaly characterized by an abnormally thick cortex, reduced or abnormal lamination, and diffuse neuronal heterotopia that has material basis in heterozygous mutation in the PAFAH1B1 gene on chromosome 17p13.3.

Identifier: DOID:0112237
Synonyms: ILS; LIS1; LISSENCEPHALY, CLASSIC; LISSENCEPHALY DUE TO LIS1 MUTATION; LISSENCEPHALY SEQUENCE, ISOLATED; PAFAH1B1-related lissencephaly
Parent terms: is a lissencephaly; is a autosomal dominant disease
Evidence codes: IEA electronic annotation

Associated genes (1):
- pafah1b1 (platelet activating factor acetylhydrolase 1b regulatory subunit 1): implicated via orthology, IEA based on PAFAH1B1 (Hsa)
